Transcription factor: ZNF395 (zinc finger protein 395)
Species: Homo sapiens
Database: ChEA3 tissue library, fibroblast
Content: genes co-expressed with the factor in samples of this tissue

Co-expressed genes (300):
C1RL, ADAM33, TWIST2, NFATC4, JDP2, ADM, CTDSP1, H6PD, DAAM2, VGLL3, FBLN2, COLEC12, IL1R1, RXRA, ZCCHC24, THBS2, TTC7A, ADGRA2, TMEM119, CNOT12, C1R, CTDSP2, KANK2, BOC, RPS6KA2,
GAS1, KIAA0930, SVEP1, ST6GALNAC6, LMCD1, TNS2, MME, LAMB2, TNRC18, STAT6, EVC, ACE, PNMA8B, SBNO2, LRRN4CL, MASP1, PKD1P1, ADCY3, COL16A1, RP11-958N24.1, CEMIP, AKT2, FBLN1, MTSS2, AC138969.4,
CUEDC1, OPLAH, SLIT3, ARHGEF25, MLLT6, FKBP9, ITIH5, IGFBP4, AHRR, SHOX2, NDRG1, RAB11FIP3, OSBPL5, UBXN6, VSIR, FBLN7, PTH1R, SNX9, VDR, SRC, TGFBR3, MRC2, PDGFRB, CACNA1C, ALPK2,
CLEC3B, METRNL, WDTC1, RECK, ZBTB47, EHBP1, PLPP3, ACVRL1, NATD1, MTCL1, NFIX, CBX7, MXRA5, ARNT, PTK7, SASH1, FAM20C, MLLT1, IRS2, ATP8B2, SNX33, GRIA1, THNSL2, EMILIN2, ZNF358,
CXCL12, ADGRD1, SECTM1, ALDH3B1, LRP1, LAMA4, MXI1, ADAMTSL4, CDON, COL6A2, OSR2, STAT5B, GALNT15, TWIST1, NUCB1, NUMBL, SLC49A3, PTGFR, FYN, HSPG2, BTBD2, SNED1, PPL, HDAC7, KHNYN,
SH3BP2, RABGAP1, FOSL2, ZFAND3, CSF1, ABL1, CTIF, PLA2R1, AEBP1, ACSS1, VSTM4, LOXL4, PAM, FAM20A, TBC1D2B, CEBPD, PODN, NOP53, ABCA2, CALCOCO1, COL6A1, ESYT2, ADAMTS2, CPZ, PLXND1,
SERPING1, ABCC3, INHBB, LRIG3, MAVS, TRIM8, ARNT2, CNTNAP1, MAP2K7, NFIC, DNAJB2, DNM1, TTLL3, NTN1, SMARCA2, PLEKHM2, IRX5, THRA, STAT5A, KCTD11, SAP30L, PKD1, RHOQ, EML3, CBLN3,
APCDD1, BAHCC1, EVL, KCNS2, FBXL7, DLST, NPIPA1, ZBTB7A, CTSF, CALHM2, RARA, COL1A2, CHD3, TNFSF12, ARHGAP29, C1S, CYBRD1, SLC2A10, KDM4B, ARHGAP35, SNX29, VASN, RARG, NEK9, PLXNC1,
PGGHG, RAD23B, ANKRD13A, THRB, RP11-1212A22.1, SLC66A2, PTPN13, SLC35E2B, CYTH3, BMPER, MAP3K12, COL12A1, FHIP2B, PDZRN3, FOXO4, MYO1C, ENPP2, EBF3, SYNE3, ZBTB4, ZHX3, MEGF8, NFASC, GRIA3, CPXM2,
TSPOAP1, HDAC5, LYNX1, ARHGEF40, CCDC80, SIM1, RBL2, GABRE, ADRA2A, SPEG, TLE5, PRRT2, RAPGEF1, ARSD, C10orf105, TSHZ1, TOB2, SNX18, CD81, TMEM200B, TRANK1, HOXA11, LAYN, PTGIS, FADS3,
RP11-481H12.1, MYO1D, TBKBP1, PODNL1, PDGFRA, TAFA5, WASF2, TBX18, MKX, SNX21, PKD1P6, GLIS2, CTSZ, ECM2, KDM2A, KCNK15, YPEL3, SLC27A1, SSC5D, MARCHF8, MNMIP1, NDST1, MKNK2, NNMT, CYB561,
NIPAL2, ADM2, PPFIA4, CDC14B, KLHL36, CERCAM, KCNK2, SORBS3, KCND3, MBD2, LTBP3, ACKR4, LAMP1, STC2, NRBP2, LMOD1, VEGFA, TNS3, IRX2-DT, PGRMC1, PTX3, COL8A2, EFEMP1, OBSL1, IQSEC1
